Organism: Saccharomyces cerevisiae S288C
Source: Saccharomyces Genome Database phenotype annotations

Genes whose perturbation gives this phenotype (2):
- DCR2 (phosphoprotein phosphatase): null, classical genetics PMID:15590836
- GID8 (glucose-induced degradation complex subunit GID8): null, classical genetics PMID:15590836

Phenotype: budding index: normal
The percentage or fraction of budded cells in a population.
